# GO0043069 negative regulation of programmed cell death

Organism: Homo sapiens
Source: miEAA, miRWalk GO mature

microRNAs (25):
hsa-miR-1-3p, hsa-miR-106b-5p, hsa-miR-1224-5p, hsa-miR-1229-3p, hsa-miR-124-3p, hsa-miR-125a-3p, hsa-miR-146b-5p, hsa-miR-155-5p, hsa-miR-181c-5p, hsa-miR-186-5p, hsa-miR-1914-5p, hsa-miR-193b-3p, hsa-miR-21-5p, hsa-miR-221-3p, hsa-miR-222-3p, hsa-miR-26b-5p, hsa-miR-324-5p, hsa-miR-335-5p, hsa-miR-34a-5p, hsa-miR-423-5p, hsa-miR-484, hsa-miR-615-3p, hsa-miR-7-5p, hsa-miR-92a-3p, hsa-miR-93-3p
